Organism: Schizosaccharomyces pombe
Source: Gene Ontology annotations
Aspect: molecular function
Evidence codes: IEA electronic annotation

Genes annotated directly (2):
- SPOM_SPBC1709.16C: enables, IEA
- xan1: enables, IEA

Further genes annotated to more specific terms (17):
abh1, adi1, epe1, isp7, jmj1, jmj2, jmj3, jmj4, lid2, lsd1, lsd2, mpo1, ofd1, ofd2, SPBC460.04c, SPOM_SPCC1494.01, yhb1

GO term: dioxygenase activity
Catalysis of the incorporation of both atoms of molecular oxygen (O2) into the substrate.
Identifier: GO:0051213
Parent terms: is a oxidoreductase activity
Child terms with annotated genes: oxidoreductase activity, acting on single donors with incorporation of molecular oxygen, incorporation of two atoms of oxygen (3); 2-oxoglutarate-dependent dioxygenase activity (15); oxidoreductase activity, acting on paired donors, with incorporation or reduction of molecular oxygen, NAD(P)H as one donor, and incorporation of two atoms of oxygen into one donor (1)
